Gene list: TT
Species: Homo sapiens
Database: Harmonizome dataset GDSC Cell Line Gene Expression Profiles
Set type: cell line
Association: gene-cell line associations by differential expression of gene across cell lines
Measurement: gene expression by microarray

High expression (399):
ABCC8, EPOR, GFRA4, PEMT, SCG3, XCL1, DCSTAMP, PGAM2, ADCYAP1, NAAA, WSB2, PTPRN, PTPRN2, OVGP1, ST8SIA3, NAP1L2, ZNF467, MRPL28, KCNK3, ACP2, P4HTM, BCL9, CACNG2, SPMAP2, VEGFB,
DIO1, DEXI, GABRG2, ADARB2, GRM8, GNAO1, MAGEA8, TRIM68, SCNN1B, BARX1, SNTG2, FUT1, GABRR1, NTRK3, OBSCN, CA10, NAALADL1, PODXL2, TTR, SYT17, KLHDC8A, FKBP2, KLK11, DBP, MAP1A,
WWOX, CASR, TM7SF2, CRYBA2, FBXW7, RAB11FIP3, HS3ST2, HSD17B14, PLD3, TSC2, KCNF1, GPR19, ECI1, ARG2, GANAB, SERGEF, NARS2, FKBP1B, NPHS1, CALCB, TNR, VAMP2, NSG2, RET, THAP12,
CALCA, PLXNA2, HECW1, TBC1D17, NTHL1, CACNA2D2, DRD2, KCNH2, SUSD4, TPO, PRRG3, PCSK2, MMP26, DNAJC4, HAX1, SIX2, SLC8A2, F7, SLIT1, BCAM, B3GALT2, NUDT9, TENM4, NRXN1, KDR,
H2AC25, CERS4, PTGDR2, GC, SFTPB, TRAPPC9, ERGIC3, RGS11, TGM3, DNASE2, NPTN, CD302, FICD, TP53I3, PARD6A, ABCA3, NECAP1, GRIA3, CRHR2, TMOD2, APLP1, BEAN1, RYR2, HOXB5, BCAT2,
RAI2, TMPRSS6, SST, COX7A1, PLA2G3, SLCO2A1, TLL2, NELL1, ERP29, RGS7, FFAR2, ZIM2, GABBR1, RIMS2, GLS2, MINDY1, GRIA1, ABHD14A, ASTN1, SV2A, FMOD, CHPF, PCNX2, SCG5, CIDEA,
ENO3, NCALD, NRG2, NFASC, HPN, PIGP, SLC37A4, FAIM2, SEMA3E, SCGN, SIM1, MATN2, NDN, CHGA, RTN3, DNALI1, CDH7, CA11, SERPINI1, PIGC, WDR7, EDN3, PGAP6, FOCAD, SPCS3,
SLC43A1, SERPINA10, NDUFC2, THTPA, FURIN, XCL2, MLST8, CHGB, PCSK1N, TFF3, PRR4, SLC33A1, TBCE, SNPH, ATP6AP1, GUCY1B2, MCOLN1, ABLIM2, VTN, HAGH, RAB2A, ROGDI, CIRBP, SLCO1A2, BRINP3,
CFHR4, TMX4, NCSTN, PQBP1, NME3, NDFIP1, CDK5R2, MTSS1, PLLP, TSPYL1, GRIK5, PTP4A3, CXCL13, CAMK2B, BCR, MAGEL2, B4GALT3, RXFP3, MPP2, GGPS1, GPAA1, GOLM1, SIL1, UQCRB, GNS,
PRUNE2, CAMK1D, ADCY9, ATP6V0C, STK32B, CCDC57, KLHL26, KCNK7, DSCAM, ATP6V1H, CRTC3, CTNND2, TOLLIP, DOP1B, ANXA9, PRL, SYP, ATP6V0B, RTN2, RPS6KA3, PROC, PBX3, ITFG1, ATP6V0A1, HHEX,
DDO, CRISP2, CREBL2, SCAMP3, CCN6, UCP2, SORBS2, PUS3, SCGB2A1, B3GALNT1, TSNAX, COL9A1, RNF32, CACNA1H, CHD4, TTC13, CECR7, ABAT, MICAL1, CRTAC1, ANKRD2, COL2A1, NOL3, ACYP2, ZNF32,
FRS3, RNF17, FLRT1, GALNT8, VGF, LOC644450, RPRD1A, ATP6AP2, FSTL4, CLCN4, NOMO2, C2, RAP2A, SIDT2, HSBP1, KCNMB4, USP27X, CHMP2A, SNAP91, NGRN, DECR2, HPGD, MAF, AACS, GCH1,
CCSER2, CHST8, NDUFB1, PLA2G12A, PSEN2, TTC9, SEMA3F, DDC, CACNA1I, MAGEC2, TERF2IP, NOVA1, CLEC1B, TULP4, NOS1AP, CHN2, CDC25B, GABARAPL2, PDE2A, NENF, SULF1, NXPH4, GALNT10, ATP6V0E2, CCDC28B,
PARP6, ZNF688, AKR7A3, ANKRD46, B3GALT4, ASB8, MTNR1B, PLCE1, MAPK8IP1, ZNF226, TMEM176A, PMVK, ANKRD11, ENTPD3, GPRASP1, INSL6, SNCB, DCLK1, PPM1A, FLJ22184, ELMO1, GRIA2, MMP16, TMEM176B, MVB12B,
SDF2, SCN9A, PON3, TPTE, USP18, OS9, BRDT, LGMN, TM7SF3, MTUS1, APOC1, TMCO1, PRRG2, NR0B2, SHC1, RUNDC3A, RCAN2, STRA6, INA, UBE2D4, DHX32, HSPH1, FABP6, UBQLN2, CHST10,
CBLN1, DLGAP2, MEGF8, ADAMTSL2, NLRP2, APC2, TLE2, FAM153A, MARCHF1, SCN3B, MAPK8IP2, LTC4S, PEG3, LGALS8, FMO5, TMEM185B, PDE8B, CRTC1, FIBP, GABRG3, SERPINA6, SLC25A12, ARL15, HOXB6

Low expression (343):
EMC3, SLC16A1, EPS15, PLK4, WRN, ITGB3BP, NUP37, E2F3, TSPAN14, RFWD3, CKS2, GNAI3, LAS1L, PPARD, HNRNPH1, CEP55, CHEK2, USP1, LDLRAP1, PFKFB3, CDC45, H2BC7, KLHL18, REEP4, MCM3,
CTH, RACGAP1, AHCYL1, STK4, ZWILCH, ALG6, AGL, ENO1, TRIP13, PRPS2, SMC2, TPX2, PRKD3, SHQ1, WEE1, EIF4A3, TTK, CENPU, CAPZA1, FAHD2A, H2BC9, GMNN, HMMR, MELK, TTF2,
PDGFA, YOD1, CTNNAL1, GPSM2, CD81, NOL8, PSMA5, RNF11, RAD51, SIRPA, PBK, GPR161, GAL, RAB3IL1, MAD2L1, CDK2, BICD2, STIL, GINS1, HIPK1, SERBP1, POLE3, IL1A, MAP4K5, TXN,
RPL35, SRPK1, CCNA2, LIMS1, SORD, TNFAIP3, ORC6, ST7L, ETHE1, HECA, SS18L2, PLEKHA2, FANCI, STXBP3, NDC1, FOXO1, BUB1, IFT22, IMPA2, UMOD, RASAL2, GINS3, EZH2, FUBP1, TMPO,
AP3S1, HELLS, DENND1A, DCP2, KIF23, KIF4A, IQCB1, PRC1, AURKA, SLC35A3, TEX10, BCL10, BMP1, PDE10A, HNRNPAB, PPP2R5D, TMEM123, FBLN1, MTF2, LRRC40, FANCC, CEP152, MNX1, NUP107, NCBP1,
NUSAP1, BAG4, CDC27, WARS2, NCAPH, NGLY1, PSRC1, DNAJC2, TFDP2, CDK17, SMC5, SLC4A7, ATP11B, PIGA, CTNNB1, UPF3B, OLFML2B, ECT2, SET, SPDL1, BRCA1, WDR76, DEPDC1, TUT7, HAAO,
DCLRE1B, CDC14B, TROAP, SLC25A38, BAZ1A, MTRF1, IL15RA, ATF7IP2, NUP188, MCUB, HDAC1, CHSY1, MOB1A, SETX, ADK, NUP85, ARMC6, KNTC1, GOLGA1, TDP1, CEP85, SLC25A37, NUP58, KATNA1, ZFAND5,
CCN1, PRPF4, POLD3, MYBL1, ZBTB43, WDHD1, ZNF217, B4GALT1, CCDC93, MTARC2, DBF4, TK1, DLGAP5, CCNB1, CDC20, HNRNPK, TPM4, CSTF2, TACC3, SLC35F2, SNAPC4, RRM2, MCM5, TLE4, MRE11,
FANCE, TYMS, CWC25, BMPER, HCCS, ZNF696, MAGOH, PDCD6IP, TCF7, TRAF3IP3, EXOSC2, WDR3, OXSR1, FOLR1, NOTCH2NLA, UTY, ANKRD13C-DT, H2BC10, CHEK1, ZNF75D, REST, PGLYRP4, COL18A1, PWWP2A, RAP2B,
EN1, BUB1B, H2BC12, RCL1, CEBPA, RAB20, MGAT5, GNB1L, CHRNA6, RFC5, SHCBP1, CDKN3, ADAM12, RNF34, AURKB, GNG5, ADAMTS13, PPP2R2A, NRAS, ALOXE3, MARK1, MAT2B, CENPF, GLO1, UBP1,
ANXA2P2, HPS5, ELP4, LYPLA2, GAPVD1, TTF1, MCAM, TST, NEIL3, PCLAF, BRCA2, DDX27, DPY19L1, BIRC5, REXO4, FOSL2, IL4R, CCT6B, NEK2, MTM1, CEP76, ALDH6A1, KIF20B, SEC23A, MALT1,
RFC4, TTLL4, PRKAA1, KCNJ14, LRIG2, MCM6, CDK11B, DCLRE1C, NDC80, CENPQ, CARD9, CTSV, CDCA4, CSE1L, RNASEH2A, STOM, DLEU2, KCNAB1, RAB28, BLM, PUM3, NPM1, SNRPB, UNG, ACTN3,
CDKN2C, MAML1, PRDX6, SLBP, ZWINT, CDC6, TTC23, IKBKB, ASF1B, SGTA, NCAPG, PHACTR2, IL12RB1, KCNJ12, CROCC, RLF, SKP2, HOXD4, KLF6, SVIL, PDS5A, CRLF3, MCM7, BCL2L11, ITPKA,
DDX31, XRCC4, VEGFC, ZW10, FZD2, DYRK2, PPIH, MCM2, KDM1A, ANXA2, HERC4, WDR1, TOP2A, VGLL4, H4C7, CAMK1G, IQCC, H1-3
